# acetate biosynthetic process

Organism: Aspergillus nidulans FGSC A4
Source: Gene Ontology annotations
Aspect: biological process
Evidence codes: IEP expression pattern; IMP mutant phenotype

The chemical reactions and pathways resulting in the formation of acetate, the anion of acetic acid.

Genes annotated directly (2):
- alcS: acts upstream of or within, IEP PMID:16531087
- aldA: acts upstream of or within, IMP PMID:11102439

Identifier: GO:0019413
Synonyms: acetate anabolism; acetate biosynthesis; acetate formation; acetate synthesis
Parent terms: is a acetate metabolic process; is a monocarboxylic acid biosynthetic process
